microRNA set: glutathione import into mitochondrion (GO:0160007)
Species: Mus musculus
Database: miEAA, GO Annotations indirect mature

microRNAs (4):
- mmu-miR-150-5p
- mmu-miR-1843b-5p
- mmu-miR-5127
- mmu-miR-764-3p
